# EW-1

Organism: Homo sapiens
Source: Harmonizome dataset GDSC Cell Line Gene Expression Profiles
Set type: cell line
Association: gene-cell line associations by differential expression of gene across cell lines
Measurement: gene expression by microarray

High expression (332):
ADRA1D, WWOX, KIAA0753, SNRPB, CDKL2, PDSS1, JAKMIP2, KDSR, POU4F2, TRA2B, CYP26B1, GLG1, CAMK1G, SRSF6, PPP2CB, RIDA, DLG2, TFG, ATP1A1, CTNNA3, GABRR1, SECISBP2, IARS1, DCHS2, PITPNA,
SULT1E1, TMEM70, TAF2, SKIC3, MYO10, OLFM1, CAPRIN1, LRCH3, SAP18, TBC1D31, PPP1R1A, ACTN2, AGGF1, MRPL22, C6, MDFI, ADGRG2, EIF2S2, LILRB5, DIMT1, DCTN6, PDE8A, SAR1A, RAN, TRMT9B,
EXOC6B, GDAP1, SNHG3, RPL35A, ZNF79, SLC38A4, AZI2, MYOM2, WASHC5, BTF3, PAX7, RBM39, ISCA1, RPAIN, ZNF80, PTPN13, WRN, FOCAD, FZD4, MPHOSPH6, NACA, GNA14, STOML2, CNIH1, IFT74,
C1QBP, PAQR5, CALCB, TEX15, CHN2, ODF2, NCKAP1, GMPS, RNF141, CDH12, CHST5, RPL9, RRS1, CACNA1E, STARD13, DCLRE1A, DCTN5, MRPS27, SORD, NAE1, R3HDM2, PAFAH1B1, DKK2, ZMAT4, NEUROD6,
ALDH7A1, DPYSL2, THOC1, PDPR, RCOR1, ITM2C, DNAJC12, H2BC3, SIRT1, RAD50, RNF139, DNAJA3, SLC23A2, IFNA5, TNFAIP6, GLYAT, PALB2, MOCS3, GAS1, DDX51, PRKCB, IFT38, IRS2, ARHGAP17, DCC,
RFC4, MAPT, TUBA8, SLC5A5, REXO4, CCK, MSC, ZNF133, FNTA, POP1, TSC1, METTL9, RIOK2, SPATA7, MRPS18C, IPO5, PTCD2, ZC3H13, PCCA, SIX5, LHFPL6, EIF4A2, CDK20, HOXD11, RFXANK,
MRPL13, L3MBTL1, NUP88, OR6A2, UBC, YWHAB, PCMTD2, ABCA11P, POLI, METAP2, HHLA1, SNTG1, PIGR, GRP, METTL16, PCDH11Y, CACNA1B, PCSK2, LONRF1, CFDP1, HSPH1, TYW2, PLAGL2, CCNH, TNKS,
ZNF157, HEATR3, UBQLN3, PRND, LMO2, MIS12, MACROH2A2, TGS1, LSM1, ABCE1, POU3F2, RPL13, STEAP1, SLCO5A1, TRMT1, CASQ2, RABEPK, ERCC8, GFRA2, GOLGA7, GATB, AIMP1, CLUL1, ZFP69B, ITM2A,
GRM6, HOXB13, ARFRP1, GTF2E2, DPM1, ADRB1, MRM3, RPL24, ZNF112, TRHR, ADRB3, SV2C, FANCE, ATF4, CLDN5, TTC4, USO1, CDK17, KCNH1, FLRT2, CSNK2A1, GAR1, RPL4, FRG1, ACACB,
ALPL, PAPPA, RCHY1, ATP4B, ALX3, FUT5, INTS12, DAB1, CGGBP1, NR0B1, LOC51145, CBX2, KMO, AKAP7, ITIH3, ARSF, POLR3E, SLC25A11, PUS1, NAGPA, TAF9, NHEJ1, CEP112, ZMYND11, ATP6V1G1,
PCDH8, DRG1, BBS7, NOSIP, JAK1, RPL7, PSMB6, NCBP2, GTF3C4, PRY, CHD2, IFT52, CCNB1IP1, EIF4EBP1, MRPL48, SRR, PCDHGA3, ACTR6, ID2B, PNMA2, CACNB2, TNP1, SIGMAR1, HNRNPH1, NOP56,
NKX2-2, CXCL11, FGF14, THAP11, TDRD1, INTS6, SLC5A6, HTR1F, RPL30, CREBBP, CEP76, EEF1E1, SALL2, SLC12A5, RAD17, DYNC1LI1, UMOD, PDE4DIP, POU3F1, TRPM4, COPS5, UTP14C, SOX17, GRIN2D, LOC440792,
HEATR1, ZBTB11, ZNF10, CPB2, CES1P1, ZNF154, TGM4, NELL2, GPR39, BCL11B, SPATA6, WDR12, ANKRD11, SETD4, PRDM14, TCEA1, POLR3F, RPS23, L1TD1, MORN1, COG7, DNAJC24, MTREX, ASH2L, FCGRT,
ICAM4, AARS1, PSAT1, BHMT, KBTBD11, SLC25A21, SGCG

Low expression (147):
- NLK (nemo like kinase)
- SDF2 (stromal cell derived factor 2)
- C1GALT1 (core 1 synthase, glycoprotein-N-acetylgalactosamine 3-beta-galactosyltransferase 1)
- LRRC1 (leucine rich repeat containing 1)
- TRAF4 (TNF receptor associated factor 4)
- ATP2C1 (ATPase secretory pathway Ca2+ transporting 1)
- SEC61A1 (SEC61 translocon subunit alpha 1)
- NUP62 (nucleoporin 62)
- STARD3 (StAR related lipid transfer domain containing 3)
- GK (glycerol kinase)
- BLTP2 (bridge-like lipid transfer protein family member 2)
- GSK3B (glycogen synthase kinase 3 beta)
- GOSR1 (golgi SNAP receptor complex member 1)
- MCL1 (MCL1 apoptosis regulator, BCL2 family member)
- SDC1 (syndecan 1)
- VAT1 (vesicle amine transport 1)
- SUPT6H (SPT6 homolog, histone chaperone and transcription elongation factor)
- WIPF2 (WAS/WASL interacting protein family member 2)
- NBEAL2 (neurobeachin like 2)
- COX17 (cytochrome c oxidase copper chaperone COX17)
- EHBP1L1 (EH domain binding protein 1 like 1)
- ORMDL2 (ORMDL sphingolipid biosynthesis regulator 2)
- GRK3 (G protein-coupled receptor kinase 3)
- WSB1 (WD repeat and SOCS box containing 1)
- SLC17A5 (solute carrier family 17 member 5)
- CCNE1 (cyclin E1)
- ACBD3 (acyl-CoA binding domain containing 3)
- ARHGEF1 (Rho guanine nucleotide exchange factor 1)
- IRF1 (interferon regulatory factor 1)
- PSMB3 (proteasome 20S subunit beta 3)
- GNPTAB (N-acetylglucosamine-1-phosphate transferase subunits alpha and beta)
- TSSC4 (tumor suppressing subtransferable candidate 4)
- RPN1 (ribophorin I)
- PLCB4 (phospholipase C beta 4)
- ENDOD1 (endonuclease domain containing 1)
- SLC16A3 (solute carrier family 16 member 3)
- COPG1 (coat protein complex I subunit gamma 1)
- REC8 (REC8 meiotic cohesin complex component)
- CAPNS1 (calpain small subunit 1)
- DIPK1A (divergent protein kinase domain 1A)
- DBR1 (debranching RNA lariats 1)
- RYBP (RING1 and YY1 binding protein)
- TFEB (transcription factor EB)
- ABCB9 (ATP binding cassette subfamily B member 9)
- PXN (paxillin)
- ENTPD5 (ectonucleoside triphosphate diphosphohydrolase 5)
- TREX1 (three prime repair exonuclease 1)
- GUK1 (guanylate kinase 1)
- MTCL1 (microtubule crosslinking factor 1)
- KIAA0513 (KIAA0513)
- TF (transferrin)
- TMSB10 (thymosin beta 10)
- MAP3K14 (mitogen-activated protein kinase kinase kinase 14)
- CDK6 (cyclin dependent kinase 6)
- INPP5B (inositol polyphosphate-5-phosphatase B)
- CYB561D2 (cytochrome b561 family member D2)
- MYL6 (myosin light chain 6)
- CFAP44 (cilia and flagella associated protein 44)
- ACTB (actin beta)
- OXSR1 (oxidative stress responsive kinase 1)
- NT5E (5'-nucleotidase ecto)
- SPRY1 (sprouty RTK signaling antagonist 1)
- APEH (acylaminoacyl-peptide hydrolase)
- LASP1 (LIM and SH3 protein 1)
- U2SURP (U2 snRNP associated SURP domain containing)
- GPC4 (glypican 4)
- ARL6IP5 (ARF like GTPase 6 interacting protein 5)
- GORASP1 (golgi reassembly stacking protein 1)
- CLEC4E (C-type lectin domain family 4 member E)
- WBP2 (WW domain binding protein 2)
- ENDOG (endonuclease G)
- PLEKHO2 (pleckstrin homology domain containing O2)
- RAB30 (RAB30, member RAS oncogene family)
- ZNF217 (zinc finger protein 217)
- HOXA2 (homeobox A2)
- ATXN7 (ataxin 7)
- RALA (RAS like proto-oncogene A)
- CDCA4 (cell division cycle associated 4)
- TNFAIP1 (TNF alpha induced protein 1)
- EDNRB (endothelin receptor type B)
- ERAL1 (Era like 12S mitochondrial rRNA chaperone 1)
- GOLGB1 (golgin B1)
- RAPGEFL1 (Rap guanine nucleotide exchange factor like 1)
- WIPI1 (WD repeat domain, phosphoinositide interacting 1)
- PILRA (paired immunoglobin like type 2 receptor alpha)
- MAP3K9 (mitogen-activated protein kinase kinase kinase 9)
- NAGLU (N-acetyl-alpha-glucosaminidase)
- EMP2 (epithelial membrane protein 2)
- SLC26A6 (solute carrier family 26 member 6)
- WFDC2 (WAP four-disulfide core domain 2)
- POLDIP2 (DNA polymerase delta interacting protein 2)
- PCSK7 (proprotein convertase subtilisin/kexin type 7)
- ZC3H3 (zinc finger CCCH-type containing 3)
- DDI2 (DDI proteasomal shuttling factor 2)
- SNTA1 (syntrophin alpha 1)
- GRIP2 (glutamate receptor interacting protein 2)
- ANXA2P3 (annexin A2 pseudogene 3)
- GPS2 (G protein pathway suppressor 2)
- FLRT3 (fibronectin leucine rich transmembrane protein 3)
- SNIP1 (Smad nuclear interacting protein 1)
- COL1A1 (collagen type I alpha 1 chain)
- RBBP5 (RB binding protein 5, histone lysine methyltransferase complex subunit)
- KAT2B (lysine acetyltransferase 2B)
- ADGRB1 (adhesion G protein-coupled receptor B1)
- TRAF3IP2 (TRAF3 interacting protein 2)
- ELAC2 (elaC ribonuclease Z 2)
- HIVEP2 (HIVEP zinc finger 2)
- DNASE1L1 (deoxyribonuclease 1 like 1)
- NOD1 (nucleotide binding oligomerization domain containing 1)
- CCR2 (C-C motif chemokine receptor 2)
- GBE1 (1,4-alpha-glucan branching enzyme 1)
- FBXO22 (F-box protein 22)
- PHACTR2 (phosphatase and actin regulator 2)
- ARMC7 (armadillo repeat containing 7)
- NMT1 (N-myristoyltransferase 1)
- SUZ12P1 (SUZ12 pseudogene 1)
- ANKRD1 (ankyrin repeat domain 1)
- CEMIP2 (cell migration inducing hyaluronidase 2)
- VEGFC (vascular endothelial growth factor C)
- RAB5C (RAB5C, member RAS oncogene family)
- KLK7 (kallikrein related peptidase 7)
- CALM1 (calmodulin 1)
- IFI30 (IFI30 lysosomal thiol reductase)
- CAP1 (cyclase associated actin cytoskeleton regulatory protein 1)
- ARF5 (ARF GTPase 5)
- PHKA1 (phosphorylase kinase regulatory subunit alpha 1)
- MICAL1 (microtubule associated monooxygenase, calponin and LIM domain containing 1)
- PLK2 (polo like kinase 2)
- KPNA1 (karyopherin subunit alpha 1)
- FYB1 (FYN binding protein 1)
- AFF2 (ALF transcription elongation factor 2)
- LTBP1 (latent transforming growth factor beta binding protein 1)
- AGTR1 (angiotensin II receptor type 1)
- CCR9 (C-C motif chemokine receptor 9)
- ACLY (ATP citrate lyase)
- ST7L (suppression of tumorigenicity 7 like)
- USP5 (ubiquitin specific peptidase 5)
- LRP10 (LDL receptor related protein 10)
- PREP (prolyl endopeptidase)
- RALGPS2 (Ral GEF with PH domain and SH3 binding motif 2)
- DSG2 (desmoglein 2)
- ZNF148 (zinc finger protein 148)
- MICAL3 (microtubule associated monooxygenase, calponin and LIM domain containing 3)
- ABHD5 (abhydrolase domain containing 5, lysophosphatidic acid acyltransferase)
- AMMECR1 (AMMECR nuclear protein 1)
- SOCS6 (suppressor of cytokine signaling 6)
- TOB1 (transducer of ERBB2, 1)
